Organism: Arabidopsis thaliana
Source: miEAA, miRBase Seed family mature

microRNAs (1):
ath-miR5020b

microRNA set: UGGCAUG
